# regulation of excitatory synapse assembly

Organism: Rattus norvegicus
Source: Gene Ontology annotations
Aspect: biological process
Evidence codes: ISO sequence orthology; ISS sequence or structural similarity

Any process that modulates the frequency, rate or extent of excitatory synapse assembly.

Genes annotated directly (1):
- Clstn3 (calsyntenin 3): involved in, ISS; ISO

Further genes annotated to more specific terms (25):
Caskin1, Cbln1, Cript, Fgfr1, Grid2, Il1rap, Iqsec2, Lats1, Lrfn1, Lrfn4, Lrrc4b, Lrrtm1, Lrrtm2, Nlgn1, Nrxn1, Prickle1, Prickle2, Ptk2b, Ptpn13, Ptprd, Ptprs, Sema4a, Sipa1l1, Vstm5, Wnt7a

Identifier: GO:1904889
Synonyms: regulation of excitatory synapse formation
Parent terms: is a regulation of synapse assembly
Regulates: regulates excitatory synapse assembly
Child terms with annotated genes: regulation of postsynaptic density assembly (21); negative regulation of excitatory synapse assembly (2); positive regulation of excitatory synapse assembly (3)
